verapamil pharmacodynamics pathway
Homo sapiens, Rat Genome Database Pathway Ontology annotations

The pathway of verapamil-target interaction and of the biochemical or physiological responses to drug. The drug is an L-type calcium channel blocker used in the treatment of hypertension and other cardiovascular conditions. Genetic variations can cause differences in the response of the organism to the drug.

Identifier: PW:0001687
Parent terms: is a verapamil drug pathway
Evidence codes: EXP inferred from experiment

Genes annotated directly: EXP from SMPDB (60):
ABCC8, ABCC9, ADRB1, AGTR1, ALG10B, ATP1A1, ATP1A2, ATP1A3, ATP1A4, ATP1B1, ATP1B2, ATP1B3, ATP1B4, ATP2A2, CACNA1C, CACNA1G, CACNA1H, CACNA2D2, CACNB1, CALM1, CHRM2, DLG1, FXYD2, HCN4, ITPR1,
KCNA5, KCND3, KCNE1, KCNE2, KCNH2, KCNIP2, KCNJ11, KCNJ2, KCNJ3, KCNJ4, KCNJ5, KCNJ8, KCNK1, KCNQ1, MYLK, PLCB1, PLN, PRKACA, PRKAR1A, RYR2, SCN5A, SLC8A1, SNTA1, SNTB1, SNTB2,
TNNC1, TNNC2, TNNI1, TNNI2, TNNI3, TNNT1, TNNT2, TNNT3, TPM1, TPM2
